# HOXC9 (homeobox C9)

Organism: Homo sapiens
Source: ChEA3 tissue library, skin
Content: genes co-expressed with the factor in samples of this tissue

Co-expressed genes (300):
HOXB7, TM9SF1, FOXL2, CISD3, HOXC10, BID, CKLF, PELI3, EMP3, C11orf68, RNASEK, HOXC6, MCAT, TRAPPC1, AP2S1, VIM, HOXC5, PLPPR2, MVB12A, HOXC8, GSTO1, CIAO2B, PDRG1, CUEDC2, RTL8C,
DCTD, HOXB8, PSMB4, RNASEH2C, TFPT, AK1, SOD1, HOXB2, SEC61B, ANXA5, HCFC1R1, TBCB, TRAF2, COPS7A, JOSD2, CLIC1, CHST14, GFER, SCAMP3, DNAJC4, COMT, TECRP1, TMEM115, AURKAIP1, ALX3,
YIF1A, NDUFB10, AKR7A2, SDHAF1, SNRPC, ARL2, MRPS24, ZNF487, SMDT1, TUBG1, BABAM1, NDUFB11, HPS1, TP53I3, ATP6V0D1, ZNF358, ECI2, URM1, BACC1, UBE2L3, SCAND1, OXCT2, POLR2L, YIPF3, C1orf122,
RPS3AP3, RP11-170M17.2, GET3, HSD17B1P1, RP11-16L9.1, TSEN34, MRPL11, CD63, LAGE3, AC010095.6, FTH1, TOR1A, AC027612.6, CLPP, DCTN3, RP11-713C19.1, OAZ1, UQCRFS1, RBM42, TMEM106C, NEDD8, DCTN2, MRPL41, NAA10, TNFSF12,
PCDHGC3, HOXB5, MIEN1, TCEA2, NDUFS6, BAX, UBB, SSNA1, MRPS11, CCDC106, OPRL1, C1orf216, FXYD5, NDUFA13, SRPX, GPAA1, CHCHD10, RP11-481A20.10, RPSAP9, MRPL51, UBL5, CHID1, MEF2B, TRIP6, PNKD,
PLOD3, NME1, MLF2, AC007325.4, FAM174C, STRADB, MEIS3P2, AP2M1, LMF2, RPUSD1, MTX1, VEGFB, TMEM39B, CDIPT, VKORC1, GPR137, MRPL38, SP9, TSR3, SHISA4, MEIS3P1, CUTA, NAPA, POLR2J, CMC4,
MCRIP1, GPX4, POLE4, HOXC4, PRAF2, VAT1, BANP, POLR2E, DYNLRB1, ABHD12, NFU1P1, PSMD8, METTL26, TMEM158, PPP1R7, GNG5, BABAM2, TAX1BP3, S100A13, FDX2, BAIAP2L2, MPG, RHBDD2, HTRA1, RABAC1,
RTL8A, MRPL53, SMPD1, ZNF428, LRP3, ARHGDIA, TRMT61A, GSC, SLC35B2, HSD17B10, GPX1, TEDC2, HM13, DGCR6L, ARMCX6, SMIM3, NOC4L, DMAC1, MRPL37, MRPL43, HOXD8, PSMD13, RPL23AP7, COPRS, HOXA4,
PRXL2B, MEA1, SNAPC2, ITPA, CYB5R3, SNX17, TAS1R3, CTA-440B3.1, RNF113A, CCDC22, PRSS2, C6orf89, MPDU1, DEFB109B, HINT2, PLPP4, CD2BP2, NBL1, SDR39U1, MYPOP, TBC1D13, CDK4, HIGD2A, HOXB6, STX5,
GPS2, RHOC, GPS1, SUCLG1, B3GAT3, POLR3GL, RP11-834C11.12, ELOF1, BANF1, CD99, MZT2B, AKT1S1, GBA1, VPS4A, GNB2, GREM2, INO80B-WBP1, BCKDK, MMP1, GRINA, PSMD4, NICOL1, RFXANK, CCNQ, COPE,
S100A6, NDUFS8, DPM2, OVCA2, SULT1A3, TK1, PIGQ, ELP5, NDUFS5, IRF2BP1, LMAN2, CAPZB, EIF3K, AC018755.16, ARPC1A, NAGLU, CCDC124, NUP85, PPP1CA, CHLSN, GLMP, GAPDH, TAF6, TMEM256-PLSCR3, AIP,
ARL6IP4, DPP7, ERI3, ALDOA, NDUFAF3, MPV17L2, TMEM222, STUB1, HS3ST3A1, TMEM219, MRPL17, CFL1, REN, WDR83OS, PLIN3, ECHS1, FLOT1, C8orf82, RAB1B, MYDGF, NENF, TWF2, SF3B4, ZBTB45, ZNF579
